# CTCF CHOROIDPLEXUSEPITHELIALCELL HG19

Organism: Homo sapiens
Source: ChEA3, ENCODE ChIP-seq library
Content: genes bound by the factor in one ENCODE ChIP-seq experiment

Putative targets (1237):
AAAS, AADAT, AAMP, AANAT, AARS2, ABCA15P, ABCA17P, ABCA2, ABCB7, ABCC10, ABCD4, ABLIM3, ABR, ACAT1, ACBD6, ACCS, ACKR3, ACOT13, ACP2, ACP3, ACTA2, ACTL8, ACTRT3, ADAM10, ADAM17,
ADAM28, ADAM32, ADAMTS1, ADPRS, ADRA1B, ADSL, AGAP2-AS1, AGFG1, AGMO, AHCY, ALCAM, ALDH7A1, ALG10, ALG13, ALG5, ALKBH2, ALKBH3, ALKBH5, ALOXE3, AMFR, AMIGO3, AMN1, ANAPC7, ANGPT2, ANK3,
ANKIB1, ANKRD18DP, ANKRD2, ANKRD31, ANKRD45, ANKRD46, ANKRD52, ANKS6, ANO3, ANO6, ANXA2P2, ANXA7, AP4E1, APBA3, API5, APOBEC3C, APOBEC3F, APOL4, AQR, ARF4, ARHGAP20, ARHGDIA, ARL15, ARL4A, ARL8B,
ARMC1, ARPC3, ARSK, ARV1, ASAH1, ASB6, ASB8, ASF1A, ASNS, ATAD2B, ATG16L1, ATN1, ATP5ME, ATP6V0E2, ATP6V1D, ATP6V1G2, AXIN1, B3GLCT, B4GALNT1, B4GALT3, BACH2, BAK1, BAMBI, BANK1, BATF2,
BBIP1, BBS10, BCAR3, BCAS4, BCRP2, BEND3, BICRA, BIRC2, BIRC3, BLM, BLOC1S2, BMPER, BNC2, BNIP1, BOLA3, BOLA3-DT, BORCS5, BRD7, BSCL2, BTBD18, BTC, C1QL4, C1RL, C1S, C2CD4A,
CAB39L, CACNA1C, CADM1, CAGE1, CALB2, CALCRL, CAMK2D, CAMLG, CAPG, CARD8-AS1, CARS2, CASK, CASP3, CASP7, CASS4, CATSPER4, CATSPERD, CATSPERT, CAV1, CAVIN2, CBLN2, CBR4, CCBE1, CCDC144BP, CCDC149,
CCDC15, CCDC163, CCDC59, CCDC6, CCDC69, CCDC83, CCDC88A, CCND1, CCNYL1, CCPG1, CCZ1, CCZ1B, CD274, CD38, CD80, CD82, CDC37L1, CDC42SE1, CDC50A, CDC73, CDCA8, CDH11, CDH12, CDK17, CDK20,
CDKN2B, CDKN2B-AS1, CDS2, CEBPA, CELF1, CENPA, CENPV, CEP120, CEP20, CEP57L1, CES3, CETN4P, CFAP251, CFAP58, CGB1, CGB2, CGRRF1, CHAC2, CHCHD5, CHD1L, CHD9, CHGB, CHMP5, CHMP6, CIB2,
CILK1, CLDN1, CLGN, CLNS1A, CLOCK, CLU, CLUHP3, CMTR2, CNNM3, COBLL1, COG8, COIL, COL12A1, COL21A1, COL6A2, COL6A4P1, COL8A2, COMMD6, COMMD8, COPS4, COQ10A, COQ10B, COQ2, CORO1B, COXFA4L2,
CPNE2, CPNE4, CPSF1, CRACR2A, CRBN, CREB3L4, CREBBP, CREG2, CREM, CSNK1A1, CSRNP3, CSTF3, CTPS1, CTR9, CUTC, CUX1, CWF19L2, CYB561D1, CYRIB, DAPK3, DCAF10, DCLRE1B, DCP1B, DCTN1, DDOST,
DDX46, DDX47, DDX52, DDX6, DDX60L, DEF6, DEF8, DENND4B, DENND6B, DET1, DHRS7, DIP2B, DLC1, DLG3, DMAP1, DNAH11, DNAJC11, DNLZ, DNM1, DNMT3A, DOP1A, DPEP3, DPH7, DPP8, DPY19L1,
DPYSL3, DRC1, DRC2, DRG2, DSTYK, DTD1, DTWD1, DTWD2, DUSP11, DUSP12, DUSP4, DYNLL1, DYNLT2, ECE2, ECHDC2, ECI1, EEA1, EEF1AKMT2, EEF1E1, EFHD1, EHD1, EHD2, EID2B, EIF2B4, EIF2D,
EIF3G, EIF4EBP3, ELL, ELOVL7, EMC9, EML5, EMP2, EOMES, EP300, EPB41L2, EPDR1, EPRS1, ERAL1, ERBB3, ERCC6L2-AS1, ERICH6, ERMN, ERMP1, ESM1, ESR1, EXOG, EXOSC1, EXPH5, EXT2, EXTL3,
F10, F2R, F5, FADS1, FAM124A, FAM131C, FAM133B, FAM161B, FAM162A, FAM171A2, FAM171B, FAM204A, FAM225A, FAM225B, FAM3C, FAM43A, FAM50B, FAM66B, FAM66C, FAM8A1, FANCA, FASN, FASTKD5, FBXL7, FBXO34,
FBXO4, FBXO43, FBXO46, FBXO47, FBXO7, FBXO9, FCHO2, FGD6, FGF7, FGFBP2, FHIP2A, FIBIN, FIBP, FITM2, FLT3LG, FNDC1, FNTB, FOXA3, FOXN2, FRG1, FTO, FTSJ3, FUCA1, GAB1, GALNT14,
GALNT4, GAMT, GAPDH, GAPVD1, GATA6, GBA1, GBA1LP, GDE1, GDF15, GDF5, GDPD1, GEM, GEMIN4, GGACT, GGCX, GGNBP1, GGT7, GHITM, GJC3, GLIPR1L2, GLTP, GLUD2, GMPS, GNAS-AS1, GNB1L,
GNPAT, GNPDA2, GOLM1, GOSR1, GOT2, GPATCH2, GPCPD1, GPD1, GPHA2, GPR160, GPRC5B, GPSM2, GRAMD1C, GRIA4, GRIK4, GRIN2C, GRM1, GRPR, GSTA4, GSTM4, GSTP1, GSTZ1, GTPBP10, GTPBP8, GUCY1B1,
GUK1, GYS1, H1-1, H1-5, H2BC15, H4C4, HACL1, HAUS6, HBQ1, HDDC3, HEATR5A, HECTD2, HECW2, HERC3, HEXIM2, HGF, HIBCH, HIC1, HIF1AN, HINT1, HINT3, HLCS, HMGN3, HNRNPK, HNRNPUL1,
HOMER3, HOOK2, HPD, HS1BP3, HS3ST3B1, HSBP1L1, HSD17B6, HSD3B7, HSDL2, HSPA2, HSPA4L, HSPH1, HTR1E, HTR7, HYCC2, IBA57, IER2, IER3IP1, IFFO1, IFI27L2, IFI35, IFT38, IFT46, IGBP1, IGF1,
IKBIP, IL6R, IL6ST, INKA2, INO80D, INPP5B, INPP5F, INSYN2B, INTS1, INTS3, IQGAP2, IRAG1-AS1, IRAK2, IRAK4, IRF1, IRF9, ITFG1, ITGA4, ITPK1, ITPRIPL2, IWS1, JADE1, JADE2, JAK2, KAT2B,
KAT5, KCNF1, KCNJ11, KCNJ6, KCNS1, KCNT1, KCTD10, KCTD12, KCTD18, KDELR1, KDM3B, KHDC4, KIAA1191, KIF20B, KIF21A, KIF27, KITLG, KIZ, KLF7, KLHDC9, KLHL27, KLHL3, KRABD5, KRI1, KRIT1,
KRR1, KRTCAP2, KRTCAP3, KYNU, LAMA2, LAMB2, LENG1, LIN37, LIN54, LIN9, LINC00240, LINC00254, LIX1, LMBR1L, LMBRD1, LMNB1, LOH12CR2, LPGAT1, LPIN3, LRATD2, LRIF1, LRR1, LRRC15, LRRC36, LRRC47,
LRRC59, LRRC71, LRRC8C, LRRTM3, LSM11, LXN, LYRM2, MALAT1, MALL, MAMLD1, MAN2A1, MAN2C1, MAP3K20, MAP4K5, MAPK1IP1L, MAPK7, MAPT, MAST1, MAT2B, MATK, MAU2, MB21D2, MBD2, MBTPS2, MCFD2,
MCM3AP-AS1, MDC1, MDM2, MDP1, MEAF6, MECR, MED12L, MED17, MED25, MELTF-AS1, MEST, METTL2A, METTL2B, MGAT4C, MICAL1, MIEN1, MIF4GD, MIPEP, MIR100HG, MIR1247, MIR1281, MIR130A, MIR1322, MIR155HG, MIR197,
MIR22, MIR2277, MIR22HG, MIR31HG, MIR3939, MIR4683, MLLT11, MMP10, MNAT1, MND1, MNMIP1, MOB1B, MOB3B, MON1B, MORF4L2, MORN4, MREG, MRPL19, MRPL23, MRPL38, MRPL39, MRPL44, MRPL48, MRPL58, MRPS2,
MRPS31, MRPS33, MS4A15, MT1DP, MTDH, MTFP1, MTHFD1L, MTMR6, MTMR9, MUS81, MYCBP, MYH10, MYO18A, MYOF, MZT2A, MZT2B, N4BP1, N4BP2, NAA20, NAAA, NABP2, NADK2, NAE1, NANP, NAPB,
NAT10, NBEA, NBL1, NBN, NBPF10, NCEH1, NCKAP1, NCOA3, NCOA4, NCOR1, NCSTN, NDC1, NDST3, NDST4, NDUFA12, NDUFA7, NDUFAF3, NDUFAF4, NDUFB11, NDUFB7, NDUFS4, NDUFV1, NECAP2, NEDD4, NEFL,
NEK5, NELFA, NFKBIA, NFKBIL1, NFS1, NIBAN2, NIP7, NIPA1, NIPBL, NKIRAS1, NLE1, NLRX1, NMT2, NMUR1, NOAZFP, NOC3L, NOD1, NOL7, NOL9, NOM1, NOP10, NOSIP, NOXA1, NPPC, NR2C1,
NR4A3, NRF1, NRG2, NRIP2, NRTN, NSMCE1, NSMCE4A, NSUN6, NTHL1, NTRK2, NTS, NUCB1, NUDT17, NUDT22, NUP205, NUP43, OCRL, ODAD3, OSBPL10, OSBPL6, OSBPL7, OSGEPL1, OVCA2, OXTR, P3H2,
P4HTM, PAIP2, PAK1, PAK6, PALM3, PARL, PARP14, PBLD, PCCB, PCDH15, PCDHAC1, PCDHB10, PCDHB13, PCDHB18P, PCDHB5, PCDHB7, PCDHGA11, PCDHGA12, PCDHGA2, PCGEM1, PCM1, PCNA, PCNX1, PCSK5, PDCD11,
PDCL3, PDE12, PDE4A, PDRG1, PDS5A, PDS5B, PDZD9, PELI2, PF4V1, PFDN5, PFKFB2, PHAX, PIGC, PIGO, PIGU, PIH1D2, PIK3IP1, PIN1, PINK1, PIPOX, PIR, PKN2, PKN3, PKP4, PLA2G3,
PLEKHA8P1, PLEKHJ1, PLPP3, PLPP6, PLXNB3, PMF1, PMF1-BGLAP, PMPCB, PNPLA4, PODNL1, POFUT1, POLDIP3, POLM, POLR2C, POLR2H, POLR2J3, POLR3B, POMT2, POPDC1, POU2F1, PPA2, PPAT, PPIF, PPIL6, PPM1K,
PPP1CA, PPP1CB, PPP1R3C, PPP1R9A, PPP2CB, PPP4R3B, PPP6C, PPT1, PRAME, PRCP, PRDM1, PRDX3, PRDX5, PRECSIT, PRICKLE2, PRIM1, PRKCG, PRKCQ, PRPF18, PRPF40B, PRPF6, PRPS1, PRR16, PRSS30P, PRTFDC1,
PSD3, PSMB5, PSMC3IP, PSMG2, PTGER1, PTGS2, PTP4A2, PTPRE, PTPRK, PTPRM, PTPRU, PXDC1, PYGO2, QDPR, QRFP, QRICH1, R3HCC1, RAB11A, RAB11FIP2, RAB14, RAB18, RAB6A, RABGGTA, RAD21-AS1, RAD51D,
RAF1, RALGAPA1, RANBP9, RAPGEF3, RAPGEF6, RARS1, RASGRP1, RBBP6, RBM34, RBM45, RBMXL2, RBPJ, REL, RERG, RETREG2, RFESD, RGMB, RGPD8, RGS2, RGS9, RHBDD2, RHOC, RHOT1, RHOT2, RIDA,
RIMS1, RIN1, RINT1, RIT1, RNASE8, RND1, RNF123, RNF135, RNF141, RNF152, RNF216, RNF216P1, RNF220, RNF39, RNF7, RNLS, ROMO1, ROR1, RORA, RP9P, RPIA, RPL11, RPL22L1, RPL23AP82, RPL26,
RPL3, RPL36, RPL36A, RPL36A-HNRNPH2, RPL38, RPL39L, RPP14, RPS10, RPS10-NUDT3, RPS15, RPS17, RPS20, RPS25, RPS4X, RRP1, RRP8, RRS1, RSBN1L, RSF1, RSPH3, RSPO2, RTN3, RUBCN, RUFY4, RWDD3,
RWDD4, S100Z, SAAL1, SAE1, SAR1B, SARAF, SCAF8, SCAMP1, SCAP, SCG2, SCN2A, SCN3A, SCO1, SCO2, SCRN2, SDC1, SELL, SEMA3C, SEMA3G, SEPTIN2, SETBP1, SETDB1, SF3A3, SFI1, SGCE,
SGK1, SGSM3, SH3BGRL3, SH3GLB1, SH3RF1, SHMT2, SIKE1, SIRT4, SLAIN2, SLC13A2, SLC14A2, SLC16A14, SLC16A9, SLC19A1, SLC19A2, SLC22A17, SLC25A18, SLC25A22, SLC25A38, SLC25A48, SLC25A51, SLC26A6, SLC27A2, SLC2A11, SLC35A1,
SLC35B1, SLC36A1, SLC38A4, SLC44A3, SLC48A1, SLC6A15, SLC7A11, SMARCD1, SMPDL3B, SMTNL2, SNAI1, SNAPC5, SNAPIN, SNAR-G2, SNHG11, SNHG7, SNORA17A, SNRNP40, SNRPD1, SNX10, SNX13, SOAT1, SOCS2, SOX13, SPAST,
SPATS2L, SPECC1, SPEF2, SPIN2A, SPOCK1, SPP1, SPRED2, SPRYD4, SREK1IP1, SRF, SRGAP1, SRGAP3, SRRM3, SRRT, SRSF3, SRSF4, SRSF9, SSR3, STAG1, STAM2, STARD3, STARD7, STBD1, STEAP1, STEAP1B,
STIP1, STRA6, STX16, STX16-NPEPL1, STYK1, SUGT1P3, SULF2, SULT1C2, SYCE3, SYNE2, SYT1, TAB1, TAF15, TAF1C, TAFA2, TBC1D14, TBC1D19, TBPL2, TBX1, TBX21, TCHP, TCTN1, TCTN3, TEN1, TEN1-CDK3,
TFAP4, TFPI, THAP2, THOC2, THUMPD1, THUMPD3, TIAM1, TICAM2, TIGD4, TIMCC, TIMP2, TIPRL, TK1, TLCD1, TLCD5, TLL2, TLR10, TLR6, TMBIM1, TMBIM4, TMC7, TMED1, TMED3, TMED8, TMEM106C,
TMEM107, TMEM11, TMEM120A, TMEM128, TMEM18, TMEM184A, TMEM242, TMEM44, TMEM51, TMEM65, TMOD4, TMPRSS12, TMT1B, TMTC2, TMX1, TMX4, TNFRSF10B, TNFRSF19, TNS1, TOM1, TOMM20L, TOMM22, TOMM34, TOMM7, TOX4,
TP53I11, TPD52L1, TPGS2, TPH2, TPPP3, TPST1, TRAF6, TRAM1, TRAPPC11, TRAPPC6B, TRHDE, TRIM59, TRIM61, TRMT6, TRO, TRPC4AP, TRPT1, TSC2, TSFM, TSLIG3C, TSPAN6, TSSK3, TSSK6, TTC33, TTC5,
TTLL4, TUBB2A, TUBE1, TUBGCP5, TWSG1, TXNRD1, TYSND1, TYW3, U2SURP, UBA6-DT, UBE2E1, UBE2L6, UBE2Q2P1, UBE2Z, UBE3A, UBE3B, UBE3D, UBFD1, UBL7, UBOX5, UBR3, UBR7, UFL1, ULBP1, ULK2,
ULK3, UNC79, UQCRC1, USP2, USP25, UTP25, VCF1, VPS25, VPS36, VPS37D, VPS72, VPS8, VSNL1, WDFY2, WDFY3-AS2, WDR41, WDR5B, WDR70, WFDC10A, WLS, WRNIP1, WSCD2, XTBD1, XYLB, YKT6,
YME1L1, ZBBX, ZBTB33, ZBTB45, ZC3H10, ZC3H12D, ZC3H13, ZC3H7A, ZC3H7B, ZCCHC9, ZDHHC5, ZDHHC6, ZKSCAN8, ZMYM6, ZNF114, ZNF140, ZNF148, ZNF180, ZNF197, ZNF212, ZNF219, ZNF251, ZNF266, ZNF268, ZNF280C,
ZNF282, ZNF337, ZNF341, ZNF354B, ZNF384, ZNF385A, ZNF398, ZNF419, ZNF425, ZNF433, ZNF485, ZNF502, ZNF530, ZNF548, ZNF554, ZNF555, ZNF589, ZNF593, ZNF607, ZNF611, ZNF649, ZNF674, ZNF691, ZNF697, ZNF707,
ZNF746, ZNF767P, ZNF770, ZNF783, ZNF814, ZNF841, ZNF860, ZNF883, ZNRF2, ZRANB2, ZSCAN12, ZYG11A
